Regulator: Dcp1a (decapping mRNA 1A)
Species: Mus musculus
Database: RegNetwork

Targets (11):
Trim71 Dcp2 Cnot3 Rela Edc3 Edc4 Ddx6 Tnrc6a Patl1 Cnot1 Nanos2
